stretch-activated, monoatomic cation-selective, calcium channel activity (GO:0015275)
Mus musculus, miEAA, GO Annotations indirect mature

microRNAs (3):
mmu-miR-15a-5p, mmu-miR-30e-5p, mmu-miR-541-5p
